Organism: Staphylococcus aureus USA300
Source: iModulonDB, dataset staph_precise165
Method: independent component analysis of an RNA expression compendium
Expression variance explained: 1.00%

Member genes:
- cadA (USA300HOU_RS14940): hypothetical protein [Inorganic ion transport and metabolism]
- USA300HOU_RS04245: hypothetical protein
- yitH (USA300HOU_RS04345): N-acetyltransferase [Transcription]
- USA300HOU_RS04505: CsbD family protein [Function unknown]
- USA300HOU_RS04595: hypothetical protein [Function unknown]
- USA300HOU_RS05165: hypothetical protein
- USA300HOU_RS05250: hypothetical protein
- USA300HOU_RS05375: hypothetical protein
- nrdH (USA300HOU_RS05405): NrdH-redoxin [Post-translational modification, protein turnover, and chaperones]
- USA300HOU_RS05835: hypothetical protein
- USA300HOU_RS06485: hypothetical protein
- USA300HOU_RS06740: hypothetical protein
- USA300HOU_RS06770: hypothetical protein
- USA300HOU_RS07405: hypothetical protein
- USA300HOU_RS08175: hypothetical protein
- USA300HOU_RS08645: hypothetical protein
- USA300HOU_RS08920: hypothetical protein
- ytzB (USA300HOU_RS09275): peptidase [Function unknown]
- USA300HOU_RS09430: hypothetical protein
- traP (USA300HOU_RS09805): signal transduction protein TRAP [Function unknown]
- USA300HOU_RS11255: hypothetical protein
- USA300HOU_RS12225: hypothetical protein
- USA300HOU_RS12570: hypothetical protein
- USA300HOU_RS12790: LytTR family transcriptional regulator [Transcription]
- USA300HOU_RS13065: hypothetical protein
- USA300HOU_RS13505: hypothetical protein
- USA300HOU_RS14150: hypothetical protein

iModulon: Uncharacterized-3 iModulon
Function: Uncharacterized
Category: uncharacterized
